Phenotype: embryonic lethality before implantation, incomplete penetrance
Species: Mus musculus
Database: Mouse Genome Informatics, Mammalian Phenotype annotations of single-gene genotypes
Description: the appearance of lower than Mendelian ratios of organisms of a given genotype due to death of some, but not all of the organisms between fertilization and implantation (Mus: E0 to less than E4.5)
Identifier: MP:0011104
Synonyms: partial embryonic lethality before implantation
Parent terms: is a embryonic lethality before implantation; is a embryonic lethality prior to organogenesis, incomplete penetrance

Genes whose perturbation gives this phenotype (34):
- Om (ovum mutant): Om/Om<+> PMID:4431024
- Kif11 (kinesin family member 11): Kif11<Gt(XE579)Byg>/Kif11<Gt(XE579)Byg> PMID:17449012
- S100a8 (S100 calcium binding protein A8 (calgranulin A)): S100a8<tm1Hogg>/S100a8<tm1Hogg> PMID:22016186
- Chaf1a (chromatin assembly factor 1, subunit A): Chaf1a<tm1Ger>/Chaf1a<tm1Ger> PMID:17083276
- Eif4e (eukaryotic translation initiation factor 4E): Eif4e<Tn(pb-Act-RFP)1Xwu>/Eif4e<Tn(pb-Act-RFP)1Xwu> PMID:34013332
- l1Rk4 (lethal, Chr 1, Roderick 4): l1Rk4/l1Rk4
- Mcm10 (minichromosome maintenance 10 replication initiation factor): Mcm10<tm1Hlee>/Mcm10<tm1Hlee> PMID:21693137
- Ddah1 (dimethylarginine dimethylaminohydrolase 1): Ddah1<tm1Pval>/Ddah1<tm1Pval> PMID:19757398
- Hmces (5-hydroxymethylcytosine (hmC) binding, ES cell specific): Hmces<em1Dfel>/Hmces<em1Dfel> PMID:29020633; Hmces<em2Dfel>/Hmces<em2Dfel> PMID:29020633
- Smarce1 (SWI/SNF related BAF chromatin remodeling complex subunit E1): Smarce1<em1(IMPC)J>/Smarce1<em1(IMPC)J>
- Uba3 (ubiquitin-like modifier activating enzyme 3): Uba3<tm1Tchi>/Uba3<tm1Tchi> PMID:11696557
- Pax6 (paired box 6): Pax6<Sey-2H>/Pax6<Sey-2H>
- Tpt1 (tumor protein, translationally-controlled 1): Tpt1<tm1Kefu>/Tpt1<tm1Kefu> PMID:19364479
- Tada3 (transcriptional adaptor 3): Tada3<tm1.2Viba>/Tada3<tm1.2Viba> PMID:22736770
- Mut1679: Mut1679/Mut1679<+>
- Glul (glutamate-ammonia ligase): Glul<tm1Whla>/Glul<tm1Whla> PMID:17557305
- Kpna7 (karyopherin subunit alpha 7): Kpna7<tm1.1Sgao>/Kpna7<tm1.1Sgao> PMID:20699224
- Lrp6 (low density lipoprotein receptor-related protein 6): Lrp6<Cd>/Lrp6<Cd> PMID:10545599
- Kif22 (kinesin family member 22): Kif22<tm1.1Tya>/Kif22<tm1.1Tya> PMID:18329364
- l1Rk2 (lethal, Chr 1, Roderick 2): l1Rk2/l1Rk2
- Pik3cb (phosphatidylinositol-4,5-bisphosphate 3-kinase catalytic subunit beta): Pik3cb<tm1Nbm>/Pik3cb<tm1Nbm> PMID:11919689
- Pikfyve (phosphoinositide kinase, FYVE type zinc finger containing): Pikfyve<tm1.2Ashi>/Pikfyve<tm1.2Ashi> PMID:21349843
- Dhx8 (DEAH-box helicase 8): Dhx8<em1(IMPC)Mbp>/Dhx8<em1(IMPC)Mbp>
- Thoc2 (THO complex 2): Thoc2<em1Gecz>/Y PMID:38331934
- Mcl1 (myeloid cell leukemia sequence 1): Mcl1<tm1Sjk>/Mcl1<tm1Sjk> PMID:10640272
- Cdc20 (cell division cycle 20): Cdc20<Gt(XE368)Byg>/Cdc20<Gt(XE368)Byg> PMID:17325031
- Alppl2 (alkaline phosphatase, placental-like 2): Alppl2<tm1Jlm>/Alppl2<tm1Jlm> PMID:10767088
- Gnl3 (guanine nucleotide binding protein nucleolar 3): Gnl3<Gt(W223E05)Wrst>/Gnl3<Gt(W223E05)Wrst> PMID:17000755
- Polr2m (polymerase (RNA) II (DNA directed) polypeptide M): Polr2m<tm1.2Rgr>/Polr2m<tm1.2Rgr> PMID:32381628
- Impdh2 (inosine monophosphate dehydrogenase 2): Impdh2<tm1Bmi>/Impdh2<tm1Bmi> PMID:10953035
- Matr3 (matrin 3): Matr3<Gt(RRR075)Byg>/Matr3<Gt(RRR075)Byg> PMID:25574029
- Lifr (LIF receptor alpha): Lifr<tm1Imx>/Lifr<tm1Imx> PMID:7789261
- Wee1 (WEE 1 homolog 1 (S. pombe)): Wee1<tm1.1Cxd>/Wee1<tm1.1Cxd> PMID:16810330
- Ints15 (integrator complex subunit 15): Ints15<em2Takas>/Ints15<em2Takas> PMID:36851842
